sodium ion transmembrane transport
Macaca mulatta, Gene Ontology annotations

A process in which a sodium ion is transported from one side of a membrane to the other by means of some agent such as a transporter or pore.

Identifier: GO:0035725
Synonyms: sodium ion membrane transport
Parent terms: is a sodium ion transport; is a monoatomic cation transmembrane transport
Child terms with annotated genes: sodium ion export across plasma membrane (10); sodium ion import across plasma membrane (21)
Aspect: biological process
Evidence codes: IBA biological aspect of ancestor; IEA electronic annotation

Genes annotated directly: involved in, IEA; IBA (14):
SCN2A, SCN3A, SCN3B, SCN4A, SCN8A, SCN9A, SCNN1B, SLC6A11, SLC6A12, SLC6A19, SLC6A3, SLC6A9, SLC8A1, SLC8A2

Genes annotated directly: involved in, IEA (64):
ANO6, ATP1A1, ATP1A4, ATP1B1, ATP1B3, CACNA1G, CACNA1H, CACNA1I, CNNM4, GRIN1, GRIN2A, KCNK1, NALCN, NALF1, OSR1, PKD2, PKD2L1, SCN4B, SLC13A1, SLC13A2, SLC13A3, SLC13A4, SLC13A5, SLC20A1, SLC20A2,
SLC24A1, SLC24A2, SLC24A3, SLC24A4, SLC24A5, SLC28A3, SLC34A1, SLC34A2, SLC34A3, SLC4A10, SLC4A4, SLC4A5, SLC4A7, SLC4A8, SLC4A9, SLC5A12, SLC5A3, SLC5A5, SLC5A8, SLC5A9, SLC6A13, SLC8B1, SLC9A1, SLC9A2, SLC9A3,
SLC9A4, SLC9A5, SLC9A6, SLC9A7, SLC9A8, SLC9A9, SLC9B1, SLC9B2, SLC9C1, STK39, TPCN1, TPCN2, WNK1, WNK4

Genes annotated directly: involved in, IBA (16):
ASIC2, ASIC3, ASIC4, ASIC5, SCN1A, SCN1B, SCNN1D, SLC12A1, SLC12A2, SLC6A14, SLC6A18, SLC6A2, SLC6A5, SLC6A6, SLC6A8, UNC80

Genes annotated directly: involved in, IBA; IEA (19):
HCN2 SLC6A15 SLC6A20 HCN3 SCN11A SCN10A SCNN1G SLC8A3 SLC6A4 HCN4 SCN5A SCNN1A SLC6A17 SLC6A7 SLC6A16 SLC12A3 HCN1 ASIC1 SLC6A1

Further genes annotated to more specific terms (9):
ATP12A, ATP1A3, ATP1B2, ATP4A, ATP4B, SLC5A1, SLC5A2, SLC9C2, TRPM4
